Organism: Candida albicans SC5314
Source: Gene Ontology annotations
Aspect: molecular function
Evidence codes: IBA biological aspect of ancestor

Genes annotated directly (1):
- HOM6: enables, IBA

GO term: homoserine dehydrogenase activity
Catalysis of the reaction: L-homoserine + NADP+ = L-aspartate-4-semialdehyde + NADPH + H+.
Identifier: GO:0004412
Parent terms: is a oxidoreductase activity, acting on the CH-OH group of donors, NAD or NADP as acceptor
